Set: bloc-1 complex
Species: Homo sapiens
Database: Harmonizome dataset GO Cellular Component Annotations 2015
Description: A protein complex required for the biogenesis of specialized organelles of the endosomal-lysosomal system, such as melanosomes and platelet dense granules. Many of the protein subunits are conserved between mouse and human; the mouse complex contains the Pallidin, Muted, Cappuccino, Dysbindin, Snapin, BLOS1, BLOS2, AND BLOS3 proteins. (Gene Ontology, GO_0031083)
Link: http://amigo.geneontology.org/amigo/term/GO:0031083
Set type: cellular component

Genes (14):
- BLOC1S1 (biogenesis of lysosomal organelles complex 1 subunit 1)
- BLOC1S2 (biogenesis of lysosomal organelles complex 1 subunit 2)
- BLOC1S3 (biogenesis of lysosomal organelles complex 1 subunit 3)
- BLOC1S4 (biogenesis of lysosomal organelles complex 1 subunit 4)
- BLOC1S5 (biogenesis of lysosomal organelles complex 1 subunit 5)
- BLOC1S6 (biogenesis of lysosomal organelles complex 1 subunit 6)
- DTNBP1 (dystrobrevin binding protein 1)
- KXD1 (KxDL motif containing 1)
- PI4K2A (phosphatidylinositol 4-kinase type 2 alpha)
- SNAP25 (synaptosome associated protein 25)
- SNAP47 (synaptosome associated protein 47)
- SNAPIN (SNAP associated protein)
- STX12 (syntaxin 12)
- WASHC4 (WASH complex subunit 4)
